Calcific Pancreatitis
Homo sapiens, Rat Genome Database disease ontology annotations

Identifier: DOID:9005013
Synonyms: calcific chronic pancreatitis; chronic calcifying pancreatitis
Parent terms: is a chronic pancreatitis
Evidence codes: IAGP association of genotype and phenotype; IEP expression pattern

Genes annotated directly (2):
- CFTR (CF transmembrane conductance regulator): IAGP from ClinVar PMID:11379874
- REG1A (regenerating family member 1 alpha): IEP PMID:3147713
